GO term: positive regulation of inflammatory response to antigenic stimulus
Species: Canis lupus familiaris
Database: Gene Ontology annotations
Description: Any process that activates or increases the frequency, rate, or extent of an inflammatory response to an antigenic stimulus.
Identifier: GO:0002863
Synonyms: up regulation of inflammatory response to antigenic stimulus; up-regulation of inflammatory response to antigenic stimulus; upregulation of inflammatory response to antigenic stimulus
Parent terms: is a regulation of inflammatory response to antigenic stimulus; is a positive regulation of inflammatory response; is a positive regulation of immune response
Regulates: positively regulates inflammatory response to antigenic stimulus
Child terms with annotated genes: positive regulation of acute inflammatory response to antigenic stimulus (2)
Aspect: biological process
Evidence codes: IEA electronic annotation

Genes annotated directly (1):
- KARS1 (lysyl-tRNA synthetase 1): involved in, IEA

Further genes annotated to more specific terms (2):
- ZP3 (zona pellucida glycoprotein 3)
- CCR7 (C-C motif chemokine receptor 7)
